phosphatidylinositol N-acetylglucosaminyltransferase activity
Gallus gallus, Gene Ontology annotations

Catalysis of the reaction: UDP-N-acetyl-D-glucosamine + phosphatidylinositol = UDP + N-acetyl-D-glucosaminylphosphatidylinositol.

Identifier: GO:0017176
Parent terms: is a acetylglucosaminyltransferase activity
Aspect: molecular function
Evidence codes: IBA biological aspect of ancestor; IEA electronic annotation

Genes annotated directly (3):
- PIGA (phosphatidylinositol glycan anchor biosynthesis class A): enables, IEA; IBA
- PIGP (phosphatidylinositol glycan anchor biosynthesis class P): contributes to, IEA
- PIGY (phosphatidylinositol glycan anchor biosynthesis class Y): contributes to, IEA
